Compound: CHEMBL1269061
Species: Homo sapiens
Database: DSigDB
Evidence: Therapeutic Target Database

Inhibitor (4):
- GABRA2 (gamma-aminobutyric acid type A receptor subunit alpha2)
- GABRA3 (gamma-aminobutyric acid type A receptor subunit alpha3)
- GABRA5 (gamma-aminobutyric acid type A receptor subunit alpha5)
- GABRG2 (gamma-aminobutyric acid type A receptor subunit gamma2)
